Organism: Arabidopsis thaliana
Source: Plant Cistrome DAP-seq (O'Malley et al. 2016) (part 2 of 2)
Assay: DAP-seq on native, methylated leaf genomic DNA
Peaks: 20527
Target rule: peak summit from 1,000 bp upstream to 200 bp downstream of the gene start

Genes with a peak near their start, continued:
AT4G14270, AT4G14272, AT4G14490, AT4G14500, AT4G14520, AT4G14530, AT4G14720, AT4G14730, AT4G14780, AT4G14905, AT4G14930, AT4G14990, AT4G15020, AT4G15050, AT4G15053, AT4G15240, AT4G15390, AT4G15430, AT4G15460, AT4G15545, AT4G15660, AT4G15820, AT4G15830, AT4G15970, AT4G15980,
AT4G15990, AT4G16024, AT4G16045, AT4G16070, AT4G16141, AT4G16146, AT4G16220, AT4G16270, AT4G16330, AT4G16355, AT4G16410, AT4G16444, AT4G16563, AT4G16580, AT4G16630, AT4G16670, AT4G16680, AT4G16770, AT4G16790, AT4G16840, AT4G16970, AT4G16980, AT4G17180, AT4G17240, AT4G17245,
AT4G17250, AT4G17350, AT4G17390, AT4G17470, AT4G17486, AT4G17616, AT4G17713, AT4G17720, AT4G17740, AT4G17760, AT4G17810, AT4G17830, AT4G17850, AT4G17940, AT4G17960, AT4G18080, AT4G18180, AT4G18230, AT4G18260, AT4G18425, AT4G18440, AT4G18500, AT4G18580, AT4G18590, AT4G18900,
AT4G18920, AT4G18940, AT4G18950, AT4G18970, AT4G18975, AT4G19180, AT4G19190, AT4G19200, AT4G19460, AT4G19500, AT4G19510, AT4G19580, AT4G19750, AT4G19820, AT4G19830, AT4G19940, AT4G20000, AT4G20006, AT4G20115, AT4G20210, AT4G20220, AT4G20230, AT4G20300, AT4G20362, AT4G20450,
AT4G20480, AT4G20820, AT4G21105, AT4G21110, AT4G21192, AT4G21215, AT4G21366, AT4G21445, AT4G21620, AT4G21640, AT4G21650, AT4G21720, AT4G21770, AT4G21780, AT4G21865, AT4G21902, AT4G21920, AT4G22214, AT4G22233, AT4G22305, AT4G22350, AT4G22380, AT4G22520, AT4G22580, AT4G22635,
AT4G22660, AT4G22666, AT4G22750, AT4G22820, AT4G22840, AT4G22850, AT4G22900, AT4G22990, AT4G23120, AT4G23370, AT4G23432, AT4G23460, AT4G23470, AT4G23580, AT4G23590, AT4G23610, AT4G23760, AT4G23860, AT4G23895, AT4G23915, AT4G24170, AT4G24380, AT4G24420, AT4G24430, AT4G24480,
AT4G24550, AT4G24600, AT4G24710, AT4G24810, AT4G24974, AT4G25030, AT4G25070, AT4G25180, AT4G25210, AT4G25260, AT4G25280, AT4G25410, AT4G25585, AT4G25690, AT4G25692, AT4G25770, AT4G25780, AT4G25835, AT4G25940, AT4G26020, AT4G26030, AT4G26225, AT4G26230, AT4G26240, AT4G26288,
AT4G26365, AT4G26410, AT4G26540, AT4G26555, AT4G26660, AT4G26795, AT4G26820, AT4G26870, AT4G26920, AT4G27050, AT4G27130, AT4G27220, AT4G27290, AT4G27415, AT4G27450, AT4G27680, AT4G27700, AT4G27810, AT4G27885, AT4G27890, AT4G28030, AT4G28080, AT4G28140, AT4G28230, AT4G28240,
AT4G28290, AT4G28397, AT4G28430, AT4G28670, AT4G28690, AT4G28703, AT4G28770, AT4G28775, AT4G28780, AT4G28800, AT4G28830, AT4G28915, AT4G28990, AT4G29030, AT4G29050, AT4G29120, AT4G29260, AT4G29390, AT4G29420, AT4G29490, AT4G29520, AT4G29654, AT4G29735, AT4G29770, AT4G29790,
AT4G29890, AT4G29960, AT4G29990, AT4G30000, AT4G30010, AT4G30030, AT4G30040, AT4G30050, AT4G30150, AT4G30370, AT4G30380, AT4G30400, AT4G30470, AT4G30490, AT4G30540, AT4G30680, AT4G30690, AT4G30760, AT4G30770, AT4G30800, AT4G30910, AT4G30940, AT4G30993, AT4G31040, AT4G31050,
AT4G31110, AT4G31115, AT4G31130, AT4G31136, AT4G31170, AT4G31180, AT4G31330, AT4G31355, AT4G31460, AT4G31510, AT4G31620, AT4G31860, AT4G31875, AT4G31890, AT4G32030, AT4G32060, AT4G32080, AT4G32190, AT4G32265, AT4G32340, AT4G32342, AT4G32350, AT4G32375, AT4G32470, AT4G32480,
AT4G32765, AT4G32970, AT4G33080, AT4G33110, AT4G33120, AT4G33280, AT4G33380, AT4G33467, AT4G33480, AT4G33500, AT4G33890, AT4G33930, AT4G33940, AT4G34140, AT4G34270, AT4G34272, AT4G34280, AT4G34660, AT4G34770, AT4G34780, AT4G34800, AT4G34810, AT4G34920, AT4G34975, AT4G35110,
AT4G35130, AT4G35150, AT4G35200, AT4G35519, AT4G35530, AT4G35670, AT4G35725, AT4G35730, AT4G35750, AT4G35940, AT4G36000, AT4G36140, AT4G36150, AT4G36230, AT4G36245, AT4G36268, AT4G36390, AT4G36510, AT4G36515, AT4G36590, AT4G36770, AT4G36790, AT4G36808, AT4G36820, AT4G36860,
AT4G36980, AT4G37180, AT4G37190, AT4G37220, AT4G37250, AT4G37432, AT4G37440, AT4G37510, AT4G37710, AT4G37860, AT4G38060, AT4G38070, AT4G38260, AT4G38370, AT4G38380, AT4G38490, AT4G38545, AT4G38670, AT4G38690, AT4G38840, AT4G38860, AT4G38932, AT4G38940, AT4G38980, AT4G39345,
AT4G39363, AT4G39364, AT4G39366, AT4G39530, AT4G39600, AT4G39672, AT4G39675, AT4G39986, AT4G40011, AT4G40042, AT59, AT5G01140, AT5G01420, AT5G01980, AT5G02000, AT5G02021, AT5G02025, AT5G02070, AT5G02090, AT5G02160, AT5G02240, AT5G02280, AT5G02330, AT5G02385, AT5G02460,
AT5G02505, AT5G02510, AT5G02650, AT5G02660, AT5G02940, AT5G03020, AT5G03050, AT5G03100, AT5G03180, AT5G03310, AT5G03400, AT5G03406, AT5G03435, AT5G03440, AT5G03495, AT5G03550, AT5G03560, AT5G03580, AT5G03590, AT5G03810, AT5G03820, AT5G04000, AT5G04045, AT5G04070, AT5G04160,
AT5G04170, AT5G04250, AT5G04390, AT5G04480, AT5G04760, AT5G04780, AT5G04860, AT5G04920, AT5G05040, AT5G05070, AT5G05100, AT5G05113, AT5G05120, AT5G05130, AT5G05200, AT5G05420, AT5G05435, AT5G05480, AT5G05510, AT5G05520, AT5G05960, AT5G05965, AT5G06020, AT5G06030, AT5G06050,
AT5G06165, AT5G06280, AT5G06330, AT5G06360, AT5G06370, AT5G06380, AT5G06440, AT5G06470, AT5G06490, AT5G06520, AT5G06560, AT5G06610, AT5G06670, AT5G06700, AT5G06730, AT5G06740, AT5G06770, AT5G06810, AT5G06865, AT5G06980, AT5G07170, AT5G07571, AT5G07625, AT5G07670, AT5G07842,
AT5G07850, AT5G07860, AT5G07870, AT5G08050, AT5G08075, AT5G08139, AT5G08180, AT5G08240, AT5G08305, AT5G08350, AT5G08360, AT5G08390, AT5G08400, AT5G08520, AT5G08570, AT5G08580, AT5G08650, AT5G08660, AT5G09240, AT5G09310, AT5G09345, AT5G09430, AT5G09445, AT5G09510, AT5G09655,
AT5G09876, AT5G09975, AT5G10060, AT5G10110, AT5G10120, AT5G10150, AT5G10350, AT5G10420, AT5G10460, AT5G10530, AT5G10540, AT5G10560, AT5G10570, AT5G10625, AT5G10650, AT5G10695, AT5G10946, AT5G10950, AT5G11020, AT5G11280, AT5G11325, AT5G11330, AT5G11340, AT5G11480, AT5G11560,
AT5G11700, AT5G11710, AT5G11720, AT5G11760, AT5G11880, AT5G11910, AT5G12043, AT5G12110, AT5G12420, AT5G12880, AT5G12900, AT5G12950, AT5G12960, AT5G13200, AT5G13210, AT5G13825, AT5G14011, AT5G14080, AT5G14105, AT5G14110, AT5G14120, AT5G14290, AT5G14370, AT5G14480, AT5G14495,
AT5G14510, AT5G14540, AT5G14710, AT5G14730, AT5G14770, AT5G14980, AT5G15060, AT5G15140, AT5G15175, AT5G15220, AT5G15254, AT5G15280, AT5G15480, AT5G15500, AT5G15510, AT5G15520, AT5G15805, AT5G15810, AT5G15853, AT5G16110, AT5G16140, AT5G16235, AT5G16240, AT5G16330, AT5G16375,
AT5G16410, AT5G16420, AT5G16500, AT5G16567, AT5G16650, AT5G16680, AT5G16860, AT5G16890, AT5G16900, AT5G16920, AT5G16960, AT5G16990, AT5G17090, AT5G17250, AT5G17350, AT5G17380, AT5G17390, AT5G17500, AT5G17540, AT5G17570, AT5G17580, AT5G17650, AT5G17730, AT5G17740, AT5G17850,
AT5G17960, AT5G18180, AT5G18310, AT5G18360, AT5G18600, AT5G18650, AT5G18900, AT5G18940, AT5G19090, AT5G19151, AT5G19170, AT5G19190, AT5G19210, AT5G19270, AT5G19300, AT5G19473, AT5G19700, AT5G19890, AT5G19950, AT5G20030, AT5G20160, AT5G20180, AT5G20225, AT5G20580, AT5G20790,
AT5G20810, AT5G20820, AT5G20860, AT5G20950, AT5G21070, AT5G21080, AT5G21090, AT5G21222, AT5G21940, AT5G21960, AT5G22080, AT5G22140, AT5G22150, AT5G22180, AT5G22190, AT5G22400, AT5G22440, AT5G22520, AT5G22660, AT5G22700, AT5G22720, AT5G22920, AT5G22990, AT5G23110, AT5G23200,
AT5G23405, AT5G23430, AT5G23480, AT5G23510, AT5G23540, AT5G23590, AT5G23600, AT5G23640, AT5G23700, AT5G23910, AT5G23920, AT5G23950, AT5G23989, AT5G24070, AT5G24165, AT5G24205, AT5G24210, AT5G24260, AT5G24340, AT5G24370, AT5G24460, AT5G24480, AT5G24490, AT5G24570, AT5G24650,
AT5G24735, AT5G24890, AT5G25000, AT5G25070, AT5G25080, AT5G25230, AT5G25290, AT5G25310, AT5G25585, AT5G25625, AT5G25630, AT5G25754, AT5G25790, AT5G25840, AT5G25860, AT5G26130, AT5G26146, AT5G26180, AT5G26270, AT5G26300, AT5G26320, AT5G26360, AT5G26620, AT5G26622, AT5G26630,
AT5G26673, AT5G26800, AT5G26850, AT5G26970, AT5G27220, AT5G27310, AT5G27330, AT5G27340, AT5G27440, AT5G27530, AT5G27710, AT5G27770, AT5G27790, AT5G27800, AT5G27830, AT5G27850, AT5G27920, AT5G27967, AT5G28050, AT5G28237, AT5G28465, AT5G28491, AT5G28500, AT5G28520, AT5G28615,
AT5G28740, AT5G28800, AT5G29210, AT5G29560, AT5G29624, AT5G31412, AT5G33330, AT5G34828, AT5G34871, AT5G34882, AT5G35100, AT5G35120, AT5G35430, AT5G35475, AT5G35480, AT5G35680, AT5G35688, AT5G35690, AT5G35695, AT5G35740, AT5G35810, AT5G35930, AT5G35970, AT5G36190, AT5G36230,
AT5G36930, AT5G36980, AT5G37040, AT5G37230, AT5G37430, AT5G37560, AT5G37570, AT5G37610, AT5G37980, AT5G38080, AT5G38195, AT5G38270, AT5G38290, AT5G38396, AT5G38440, AT5G38510, AT5G38590, AT5G38790, AT5G38820, AT5G38850, AT5G38940, AT5G39080, AT5G39090, AT5G39110, AT5G39250,
AT5G39493, AT5G39535, AT5G39580, AT5G39645, AT5G39800, AT5G39980, AT5G40460, AT5G40490, AT5G40570, AT5G40620, AT5G40630, AT5G40645, AT5G40900, AT5G40945, AT5G41100, AT5G41109, AT5G41320, AT5G41330, AT5G41420, AT5G41430, AT5G41460, AT5G41470, AT5G41550, AT5G41650, AT5G41690,
AT5G41750, AT5G41765, AT5G41770, AT5G42200, AT5G42203, AT5G42223, AT5G42325, AT5G42330, AT5G42440, AT5G42460, AT5G42470, AT5G42490, AT5G42530, AT5G42560, AT5G42620, AT5G42670, AT5G42680, AT5G42690, AT5G42770, AT5G42860, AT5G42955, AT5G43066, AT5G43403, AT5G43490, AT5G43520,
AT5G43790, AT5G43830, AT5G43920, AT5G44065, AT5G44080, AT5G44260, AT5G44306, AT5G44375, AT5G44380, AT5G44410, AT5G44470, AT5G44565, AT5G44575, AT5G44585, AT5G44600, AT5G44660, AT5G44680, AT5G44705, AT5G44710, AT5G44770, AT5G44830, AT5G44840, AT5G44940, AT5G44973, AT5G44980,
AT5G45020, AT5G45220, AT5G45350, AT5G45520, AT5G45660, AT5G45910, AT5G45920, AT5G45973, AT5G45990, AT5G46000, AT5G46010, AT5G46040, AT5G46060, AT5G46440, AT5G46460, AT5G46550, AT5G46560, AT5G46600, AT5G46770, AT5G46780, AT5G46915, AT5G47160, AT5G47170, AT5G47390, AT5G47460,
AT5G47480, AT5G47530, AT5G47590, AT5G47610, AT5G47690, AT5G47900, AT5G48270, AT5G48340, AT5G48360, AT5G48385, AT5G48412, AT5G48590, AT5G48760, AT5G48775, AT5G49120, AT5G49152, AT5G49320, AT5G49440, AT5G49448, AT5G49530, AT5G49580, AT5G49600, AT5G49640, AT5G49710, AT5G49780,
AT5G49840, AT5G49870, AT5G49920, AT5G49950, AT5G50110, AT5G50130, AT5G50180, AT5G50270, AT5G50290, AT5G50310, AT5G50340, AT5G50345, AT5G50360, AT5G50361, AT5G50460, AT5G50500, AT5G50801, AT5G50860, AT5G50940, AT5G51030, AT5G51080, AT5G51105, AT5G51380, AT5G51390, AT5G51590,
AT5G51680, AT5G51790, AT5G51795, AT5G51845, AT5G51910, AT5G51970, AT5G52010, AT5G52090, AT5G52130, AT5G52150, AT5G52160, AT5G52180, AT5G52190, AT5G52330, AT5G52605, AT5G52610, AT5G52710, AT5G52780, AT5G52810, AT5G52880, AT5G52890, AT5G52901, AT5G52980, AT5G53144, AT5G53150,
AT5G53230, AT5G53320, AT5G53330, AT5G53340, AT5G53380, AT5G53440, AT5G53487, AT5G53500, AT5G53540, AT5G53570, AT5G53592, AT5G53610, AT5G53635, AT5G53640, AT5G53650, AT5G53710, AT5G53720, AT5G53750, AT5G53830, AT5G53840, AT5G53905, AT5G53940, AT5G53960, AT5G54215, AT5G54320,
AT5G54360, AT5G54520, AT5G54540, AT5G54569, AT5G54585, AT5G54890, AT5G55132, AT5G55135, AT5G55350, AT5G55505, AT5G55507, AT5G55508, AT5G55520, AT5G55565, AT5G55570, AT5G55600, AT5G55640, AT5G55650, AT5G55660, AT5G55690, AT5G55750, AT5G55830, AT5G55855, AT5G55860, AT5G55970,
AT5G56040, AT5G56075, AT5G56100, AT5G56120, AT5G56200, AT5G56325, AT5G56369, AT5G56390, AT5G56400, AT5G56430, AT5G56440, AT5G56530, AT5G56560, AT5G56700, AT5G56800, AT5G56820, AT5G56850, AT5G56865, AT5G56910, AT5G56975, AT5G57035, AT5G57170, AT5G57181, AT5G57330, AT5G57400,
AT5G57650, AT5G57655, AT5G57670, AT5G57730, AT5G57770, AT5G57887, AT5G57970, AT5G58030, AT5G58090, AT5G58100, AT5G58330, AT5G58340, AT5G58375, AT5G58390, AT5G58450, AT5G58510, AT5G58520, AT5G58540, AT5G58595, AT5G58720, AT5G58784, AT5G58787, AT5G58820, AT5G58830, AT5G58950,
AT5G59055, AT5G59080, AT5G59100, AT5G59105, AT5G59230, AT5G59385, AT5G59410, AT5G59650, AT5G59680, AT5G59700, AT5G59940, AT5G60142, AT5G60160, AT5G60170, AT5G60250, AT5G60270, AT5G60400, AT5G60460, AT5G60680, AT5G60710, AT5G60760, AT5G60930, AT5G61090, AT5G61290, AT5G61300,
AT5G61445, AT5G61490, AT5G61540, AT5G61550, AT5G61590, AT5G61620, AT5G61660, AT5G61830, AT5G61910, AT5G61990, AT5G62240, AT5G62290, AT5G62340, AT5G62440, AT5G62460, AT5G62570, AT5G62576, AT5G62650, AT5G62750, AT5G62760, AT5G62770, AT5G62800, AT5G62830, AT5G62960, AT5G63000,
AT5G63060, AT5G63063, AT5G63065, AT5G63070, AT5G63080, AT5G63170, AT5G63190, AT5G63250, AT5G63260, AT5G63480, AT5G63520, AT5G63740, AT5G63820, AT5G63930, AT5G63940, AT5G64110, AT5G64180, AT5G64250, AT5G64270, AT5G64380, AT5G64395, AT5G64400, AT5G64450, AT5G64460, AT5G64480,
AT5G64590, AT5G64820, AT5G64870, AT5G64880, AT5G65040, AT5G65100, AT5G65120, AT5G65205, AT5G65207, AT5G65220, AT5G65260, AT5G65360, AT5G65370, AT5G65480, AT5G65533, AT5G65535, AT5G65540, AT5G65570, AT5G65660, AT5G65687, AT5G65880, AT5G65900, AT5G65910, AT5G66050, AT5G66053,
AT5G66080, AT5G66330, AT5G66370, AT5G66430, AT5G66520, AT5G66590, AT5G66607, AT5G66710, AT5G66940, AT5G67410, AT5G67430, AT5G67488, AT5G67510, AT5G67610, AT5G67620, AT5MAT, ATA20, ATB' ALPHA, ATB' BETA, ATBCAT-5, ATCAD4, ATERDJ2A, ATG12A, ATG18B, ATG2,
ATG8E, ATG8F, ATGA2OX1, ATGP4, ATHM2, ATI2, AtIPCS1, ATK1, AtkdsA1, ATKDSA2, ATL15, ATL2, ATL4H, ATL9, AtLEA4-1, ATM2, ATMAK3, ATMAP4K ALPHA1, ATMDAR2, ATMPK13, ATPC1, ATPD, ATPMEPCRB, ATPMEPCRC, ATPMEPCRD,
AtPOT1a, ATRER1C1, ATS2, ATSAC1, ATSERAT3;1, ATSIK, ATTPS6, ATTRX4, ATU2AF65A, ATX1, ATXRCC1, AUR2, AVP1, AXR4, B73, BAM1, BAS, BASS2, BBC1, BBD1, BBX14, BBX15, BBX17, BBX21, BBX27,
BBX28, BBX32, BCA6, BCAT-2, BCB, BCCP2, BCE2, BEH1, BEL10, BGAL10, BGAL4, BGAL7, BGAL8, BGAL9, BGLU1, BGLU16, BGLU19, BGLU2, BGLU22, BGLU28, BGLU36, BGLU4, BGLU40, BGLU44, BGLU45,
BGLU8, bHLH071, bHLH38, BIN4, BIP1, BIP3, BIR1, BKI1, BLH11, BLH6, BLH7, BMY3, BNQ3, BON1, BON3, BOU, BPC1, BPM4, BPM6, BPS1, BRC1, BRCC36A, BRS1, BRX-LIKE3, BSK5,
BSK7, BSU1, BT2, BT4, BT5, BTF3, BUB3.1, BUB3.2, BXL1, bZIP1, BZIP28, bZIP3, bZIP4, BZIP49, BZIP53, bZIP7, c-NAD-MDH1, C/VIF1, CA1, CAB1, CAB2, CAB3, CAD3, CAD9, CAK4,
CAM4, CAMBP25, Cand6, CAO, CASP5, CAT1, CAT2, CAT5, CB5-E, CBF1, CBF2, CBL10, CBL9, CBP20, CCA1, CCC1, CCL, CCR1, CCR4, CCS, CDA1, CDC20.2, CDC27a, CDC6, CDF2,
CDG1, CDKB1;2, CDKC2, CDKD1;1, CDPK19, CDS5, CDT1A, CEG, CEL5, CEN2, CEP1, CEP2, CESA2, CFIM-25, CGA1, CGL1, CH1, CHL, CHLM, CHR11, CHUP1, CHX15, CHX17, CHX21, CHX9,
CIA2, cICDH, CID10, CID3, CID6, CID9, CIL, CIP8, CIPK1, CIPK13, CIPK17, CIPK23, CIPK9, CJD1, CK1, CKB2, CKI1, CKL13, ckl3, ckl4, CKS, CKX6, CLASP, CLC-E, CLE10,
CLE11, CLE16, CLE2, CLE21, CLE26, CLE3, CLE40, CLE42, CLO4, CLPC1, CLPP3, CLPR1, CLS, CLUB, CML30, CML42, CMT3, CNX2, COBL5, COBL6, COBL7, COG0212, COL1, COPT5, COPT6,
COR27, COR47, CORI3, COX6B, CP12-1, CP12-2, CP29, CP31B, CP33, CP5, CPA, CPFTSY, CPK13, CPK14, CPK27, CPK29, CPK31, CPK6, CPN60B, Cpn60beta2, CPR1, CPSF100, cPT6, CPUORF47, CRB,
CRCK2, CRF11, CRK, CRK11, CRK2, CRK28, CRK34, CRK42, CRLK1, CRR1, CRR28, CRR3, CRR4, CRR7, CRT1a, CRU3, CRY1, CRY2, CSI1, CSLA07, CSLB02, CSLB04, CSLC6, CSLD1, CSLE1,
CSLG2, CSLG3, CSN5B, CSN6A, CSP41A, CSR1, CSTF77, CSY1, CSY2, CSY3, CSY5, CUL3B, CW14, cwINV4, cwINV6, CXE13, CXE16, CXIP2, CXXS2, CYCA3;4, CYCB3;1, CYCD3;1, CYCD4;2, CYCP2;1, CYCP4;1,
CYCP4;3, CYCT1;2, CYN, CYP38, CYP702A1, CYP704B1, CYP705A24, CYP705A32, CYP705A33, CYP706A5, CYP706A7, CYP707A1, CYP707A2, CYP709B3, CYP71, CYP712A2, CYP71A23, CYP71B12, CYP71B16, CYP71B2, CYP71B3, CYP71B36, CYP71B4, CYP724A1, CYP72A8,
CYP76C4, CYP76C5, CYP76C6, CYP77A6, CYP78A6, CYP79A2, CYP79C1, CYP79F1, CYP81D11, CYP81F4, CYP82C2, CYP86B1, CYP86C1, CYP89A6, CYP94B3, CYP94D2, CYP96A10, CYP96A13, CYP96A8, CZF1, D2HGDH, D6PKL2, DAD2, DAG1, DAR7,
DAU2, DAZ1, DCF, DCI1, DCL4, DCP1, DCP5-L, DDB1A, DEG10, DEG14, DEG2, DEG3, DEG4, DEK1, DEL2, DER2.2, DET1, DET3, DFD, DGD1, DGK6, DGR2, DI21, DIN10, DIN11,
DIN2, DIN4, DIN9, DIS1, DIS2, DiT2.2, DJ1C, DJ1F, DL1, DL1B, DL3, DML2, DNF, dNK, DNMT2, DOF2, DOF4.3, DOF4.7, DOG1, DOGT1, DOT3, DPB, DPE1, DREB26, DREB2A,
DRH1, DRIP2, DRM2, DRP3B, DRP4C, DRT112, DSEL, DSS1(V), DTX35, DUR, DVL21, DXR, DYL1, DYW1, E1 ALPHA, EB1B, ECA3, ECA4, ECHIA, ECHID, ECI1, ECIP1, ECR1, ECT4, ECT5,
ECT6, EDA12, EDA24, EDA3, EDA36, EDA41, EDA6, EDE1, EDS1, EFE, EGY1, EGY2, EHD2, EID1, EIF2, EIF3G2, eIF6B, EIR1, ELF3, ELF4, ELI3-1, ELO1, ELO3, ELP2, EMB1006,
EMB1030, emb1138, emb1211, EMB1467, EMB1687, emb1688, emb1796, EMB1865, EMB1895, emb1967, EMB1968, EMB2024, emb2184, EMB2219, emb2394, EMB2654, emb2726, EMB2743, EMB2761, EMB2775, EMB2785, EMB2786, EMB3108, EMB3111, EMB3113,
EMB3114, EMB3137, EMB3143, EMB93, EMB976, EMP1, ENODL6, ENT1, EOL2, EPR1, ERD14, ERD15, ERDL6, ERF1, ERF1-1, ERF1-3, ERF38, ERF73, ESC, ESK1, ESL1, ETFBETA, ETP1, ETR1, EXL4,
EXLB1, EXO70D2, EXO70G2, EXO84B, EXPA20, EXPA21, EXPA5, EXPB3, F3H, F8H, FAB1B, FAB1C, FAD5, FAD8, FAS2, FBA1, FBA4, FBA5, FBA6, FBA7, FBP, FdC2, FED A, Fes1C, FHIT,
FHL, FHY1, FIB1, FIB2, FIB4, FIM5, FKBP12, FKBP13, FLA10, FLA21, FLA7, FLS2, FNR1, FNR2, FOLB3, FOLK, FPF1, FPS1, FRA3, FRO6, FRO7, FRO8, FSD1, FTRA2, FTSH11,
FTSH12, ftsh4, FUS3, FUT10, FUT11, FUT13, FUT8, FVE, FXG1, FZL, G1, G18F, G6PD1, G6PD3, G6PD5, GA1, GA20OX1, GA20OX4, GA20OX5, GA3, GA3OX3, GAE6, GalAK, GALK, GAMMA CA3,
GAMMA-H2AX, GAPA, GAPA-2, GAPCP-2, GASA6, GAT1_2.1, GATA10, GATA11, GATA14, GATA27, GATA3, GATA5, GATA7, GATB, GATL3, GAUT9, GBF1, GBF2, GCD1, GCH, GCP4, GCR1, GDC1, GDH1, GDPD2,
GDPD3, GDPD6, GDU1, GDU5, GER3, GEX2, GFAT, GGPS1, GH9A4, GH9B13, GH9B15, GH9B16, GH9B17, GHS1, GILP, GIS2, GL2, GLB3, GLIP3, GLIP7, GLL22, GLP7, GLR2.3, GLR2.6, GLTP1,
GLU1, GLX2-1, GLY2, GLY3, GLYI4, GMI1, GNL1, GolS10, GolS5, GolS6, GORK, GOS11, GP ALPHA 1, GPAT1, GPAT6, GPT, GPX1, GPX7, GRF1, GRF10, GRF2, GRF6, GRF7, GRIK1, GRP-3,
GRXS13, GS1, GSA2, GSH2, GSL1, GSL8, GSR2, GSTF5, GSTU1, GSTU14, GSTZ1, GT-1, GT13, GT2, GTG1, GulLO3, GulLO6, GUN1, GUS1, GUT15, GXM3, GXMT1, GYRB2, HA4, HAB2,
HAC1, HAK5, HAM2, HAM3, HAT2, HAT3, HAT3.1, HB-2, HB1, HB16, HB18, HB22, HB25, HB30, HB31, HB32, HB34, HBT, HCF136, HCF152, HCF173, HCS1, HD2B, HDG1, HDG3,
HDG4, HDH, HDT4, HEMA3, HEMC, HEMD, HEME1, HEXO3, HFR1, HHP2, HINT3, HIPP21, HIR1, HK2, HMG1, HMGB2, HMGB6, HMGS, HMT3, HO2, Hop1, HOT5, HPL1, HPR, HPT1,
HPY2, HR4, HSBP, HSFA1E, HSFA2, HSFA6A, HSFB4, HSL1, HSP101, HSP21, HSP70, Hsp89.1, HSPRO2, HT1, HTA13, HTA7, HTA8, HUB2, HVA22C, HVA22E, HVA22G, HVT1, HXK1, HYR1, IAA29,
IAA5, IAGLU, IAR1, IBR10, IBR3, ICDH, ICL, ICME-LIKE1, IDA, IDD14, IDD2, IDD4, IGPD, IMP4, IMPA-2, IMPA-7, IMPA-8, INO80, INT1, INT4, INV-E, IOS1, IPP2, IQD10, IQD13,
IQD19, iqd2, IQD27, IQD28, IRE1A, IREG2, IRT2, ISA3, IVD, IWS2, J11, J3, J8, JAC1, JAL22, JAL34, JAZ7, JMJ14, JMT, KAPP, KAT5, KCR2, KCS16, KCS5, KCS9,
KELP, KICP-02, KINESIN-12B, KING1, KLCR1, KLCR2, KNAT1, KNATM, KNU, KRP2, KT1, KT2, KU70, KUF1, KUP3, La1, LAC5, LACS2, LACS4, LAP1, LAP5, LARP1a, LARP6c, LAZ5, LBD11,
LBD21, LBD27, LBD28, LBD37, LBD41, LBD5, LBD7, LCR17, LCR2, LCR20, LCR21, LCR22, LCR23, LCR24, LCR27, LCR30, LCR31, LCR35, LCR37, LCR38, LCR39, LCR41, LCR44, LCR56, LCR60,
LCR69, LCR73, LCR75, LCR76, LCR8, LDA, LDL2, LDL3, LEA, LecRK-I.9, LEP, LETM1, LFR, LGT8, LHB1B2, LHCA1, LHCA2, LHCA4, LHCB2.1, LHCB2.2, LHCB2.3, LHCB3, LHCB4.1, LHCB4.2, LHCB4.3,
LHCB5, LHT2, LigB, LIN2, LINC2, LINC4, LIP1, LIP2, LNG2, LOG1, LOG2, LOG7, LOH2, LON1, LON2, LON3, LOS1, LOX2, LOX4, LP1, LPA66, LpxA, LpxC3, LQY1, LRL2,
LRS1, LSD1, LSH4, LSM1A, LSM8, LSU3, LTO1, LTP2, LTP5, LUP5, LWD2, LYK3, M10, MAC3B, MAKR6, MAP18, MAP2A, MAP65-1, MAP65-9, MAP70-5, MAPKKK14, MAPKKK16, MAPKKK21, MAPKKK6, MAX2,
MBD11, MBD12, MBP1, MBR1, MC1, MC7, MCC1, MCCB, MCM2, MCM3, MCM5, MDAR6, MEB1, MED19A, MED32, MEE12, MEE13, MEE14, MEE27, MEE34, MEE4, MEE51, MEE53, MEE56, MEE62,
MEE9, MEF20, MEF21, MEF22, MEI1, MEKK3, MEO, MES15, MES8, Mfl1, MGL, MGP, MGT5, MGT6, MHX, MINE1, MIOX2, MIOX4, MIR156a, MIR156c, MIR156d, MIR156f, MIR157b, MIR159b, MIR160a,
MIR164c, MIR165b, MIR167a, MIR167d, MIR169d, MIR169e, MIR169h, MIR172c, MIR319b, MIR390a, MIR391, MIR396b, MIR397a, MIR398b, MIR399f, MIR404, MIR413, MIR417, MIR418, MIR447a, MIR774a, MIR822, MIR832, MIR833a, MIR840,
MIR843, MIR844, MIR845a, MIR845b, MIR846, MIR848, MIR852, MIR859, MIR861, MIR865, MIR869, MIRO1, MKK7, MKK9, ML1, ML4, MLH1, MLH3, MLO14, MLO9, MLP-300B, MLP28, MLP31, MLP329, MLP43,
MLS, MMT, MNP, MO1, MORF3, MOT1, MOT2, MPK11, MPK14, MPK16, MPK17, MPK18, MPK19, MPK20, MPK7, MPL1, MRD1, MRL7-L, MRU1, MS2, MSH6, MSL9, MSRA5, MT1A, MT1B,
MT1C, MT3, MTA, MTACP-1, MTHFR1, mtHsc70-1, mtLPD1, MUB1, MYB100, MYB104, MYB116, MYB19, MYB2, MYB20, MYB21, MYB22, MYB24, MYB27, MYB28, MYB30, MYB3R-3, MYB48, MYB53, MYB57, MYB64,
MYB73, MYB76, MYB78, MYB83, MYB87, MYBL2, NAC006, NAC007, NAC012, NAC025, NAC044, NAC046, NAC052, NAC062, NAC063, NAC082, NAC089, NAC093, NAC102, NAC105, NAC6, NADK1, NADP-ME1, NAI1, NAM,
NAP, NAP12, NAP1;4, NAP5, NAS1, NAS3, NATA1, NCED2, NCED9, NDF5, NdhL, NdhS, NDL1, NEK2, NET1C, NET4B, NF-YA10, NF-YA8, NF-YB2, NF-YB3, NF-YC1, NF-YC10, NF-YC13, NF-YC4, NF-YC5,
NF-YC7, NF-YC9, NFD1, NFD2, NFS1, NFXL2, NGA2, NGA3, NHL12, NHL3, NHO1, NiaP, NIC1, NIK3, NIMIN1, NINJA, NIP1;2, NIP2, NIP6;1, NIT4, NLA, NOF1, NOV, NPH4, NPR3,
NPR4, NPY5, NRAMP1, NRAMP3, NRP2, NRPA2, NRPB2, NRPB7, NRPB9B, NRT1.8, NS2, NSP1, NTMC2T6.2, NTRA, NTT, NUA, NUDT11, NUDT12, NUDT17, NUDT18, NUDT20, NUDT21, NUDX27, NYC1, OBE2,
OBP4, OCT2, OCT4, OEP16-3, OEP37, OFP17, OFP18, OFP2, OFP3, OHP2, OLI2, OPT4, OPT9, ORG1, ORP1A, ORP1C, ORP3C, OSH1, OSM34, OTP85, OVA5, OVA6, OXP1, OXS3, OZF2,
P4H5, P5CS1, PAB1, PAB4, PAB8, PABN1, PAC1, PAH2, PAL4, PANK2, PAP17, PAP85, PAR2, PAT2, PBB1, PBC1, PBG1, PBP1, PCFS4, PCK2, PCME, PCR1, PDE334, PDE338, PDE340,
PDF1.2c, PDF1.3, PDF1.4, PDF1A, PDF2.1, PDH-E1 ALPHA, PDIL2-3, PDIL5-3, PDK, PDR2, PEPC1, PERK12, PES1, PETC, PETE1, PEX11D, PEX13, PEX19-1, PEX3-1, PEX5, PFA-DSP3, PFK6, PFT1, PGI1, PGIP2,
PGK1, PGL1, PGLCT, PGLP2, PGM3, PGR5, PGSIP3, PGSIP8, PHB1, PHB3, PHF1, PHOS34, PHS1, PHT1;3, PHT1;9, PHT2;1, PHT3;1, PHT4;6, PHYA, PI, PI4K GAMMA 4, PIA1, PIF3, PIF4, PIFI,
PIL5, PIL6, PIN6, PIN7, PIP1B, PIP1C, PIP2A, PIP2B, PIP3, PIRL3, PIRL4, PIRL5, PIRL6, PIRL7, PIRL9, PKDM7D, PKS2, PKS4, PKT3, PLA2-BETA, PLC2, PLC5, PLC9, PLDALPHA1, PLDDELTA,
PLP4, PLPB, PLSP1, PM-ANT, PMAT1, PMEAMT, PMH2, PMP22, PMR6, PMT2, PMT6, PNC2, PnsB3, PnsB4, PnsB5, PnsL1, POP4, POR, PORA, PORB, PP2-A1, PP2-A11, PP2-A12, PP2-A13, PP2-B10,
PP2-B15, PP2C74, PPa4, PPa6, PPC1, PPC2, PPCK1, PPCK2, PPD6, PPR2, PPT1, PPT2, PQL3, PR4, PRA1.B3, PRA1.C, PRA1.E, PRA1.F1, PRA1.F4, PRF3, PrfB3, PRH75, PRK, PRK5, PRL,
PRL1, PRMT10, PRN, PROPEP5, PRORP3, PRP3, PRP40A, PRP40B, PRPL35, PRPS20, PRSL1, PRX52, PSAD-1, PSAD-2, PSAE-1, PSAF, PSAH-1, PSAH2, PSAK, PSAL, PSAN, PSB27, PSB28, PSBO1, PSBO2,
PSBP-2, PSBQ-2, PSBQA, PSBR, PSBTN, PSBW, PSBX, PSBY, PSD, PSD2, PSF1, PSK3, PSRP2, PSRP4, PSRP5, PTAC13, PTAC14, PTAC16, PTAC3, PTAC5, PTAC6, PTAC9, PTP1, PTR2, PTR5,
PTR6, PUB14, PUB43, PUB8, PUCHI, PUM13, PUM15, PUM16, PUM23, PUM24, PUP1, PUP10, PUP18, PUP2, PUP3, PUP6, PUR ALPHA-1, PUT4, PUX2, PYD1, PYK10, PYL10, PYL7, QQS, QRT2,
QSOX1, QUL2, RAB7A, RAB8, RABA4a, RABA4C, RABA5E, RABA6a, RABB1C, RABC2A, RABE1b, RABG3A, RABG3E, RABH1e, RALF1, RALFL12, RALFL15, RALFL25, RALFL29, RALFL30, RALFL32, RALFL4, RAP, RAP2.10, RAP2.2,
RAV2, RBCS1A, RBCS1B, RBCS2B, RBCS3B, RbcX1, RBK2, RBL, RBL1, RBOHB, RBOHD, RBP1, RBP31, RBP45B, RCA, RCE1, RCI2A, RD19, RD20, RD21A, RD21B, RD28, RDM4, RECA2, REN1,
RGE1, RGLG2, RH1, RHB1A, RHC2A, RHD4, RHS17, RHS18, RHS8, RIC5, RID3, RIE1, RIN4, RKD1, RKD2, RKD4, RL2, RL4, RL5, RLK902, RLM1, RLP27, RLP31, RLP4, RLP9,
RMA1, RMA2, RMA3, RMV1, RNR1, ROC3, ROF1, ROH1, ROP2, ROPGAP3, ROXY1, ROXY2, RP1, RPA2, RPB5C, RPB5D, RPE, RPI2, RPK2, RPL12-A, RPL12-B, RPL15, RPL23AA, RPL24, RPL27,
RPL4, RPL5B, RPN13, RPS17, RPS19, RPS5B, RPS9, RPT2, RR10, RR14, RR16, RR17, RR19, RR24, RR3, RRA2, RRG, RS27A, RS2Z33, RS41, RSH2, RSH3, RTFL10, RTFL11, RTFL14,
RTFL16, RTFL21, RTL1, RUG3, RUP1, SAB, SAC3A, SAC52, SAC9, SAMC2, SAR1, SARK, SAUR15, SBP1, SBT1.3, SBT3.5, SBT5.4, SCL1, SCL13, SCL14, SCL21, SCO1, SCO3, SCPL11, SCPL13,
SCPL27, scpl29, scpl3, scpl30, SCPL7, SCRL12, SCRL14, SCRL24, SCRL5, SCRL6, SCRL7, SD2-5, SDC, SDE5, SDG20, SDG29, SDG35, SDG37, SDH4, SDHAF2, SDIR1, SEC15B, SEC8, SEN1, SEN2,
SEOR1, SEP2, SERAT2;1, SERK4, SESA1, SESA5, SFP1, SFR2, SGP2, SGR9, SHH2, SHW1, SIG4, SIGF, SIM, SIP1, SIP1;2, SIS, SIZ1, SK2, SK42, SKdZeta, SKIP1, SKIP2, SKIP5,
SKIP6, SKOR, SKP2A, SKP2B, sks17, sks5, sks8, SKU5, SLD1, SLD5, SLK1, SLT1, SmD3, SMP1, SMU2, SNAP33, SNC1, SNG1, SNL3, SNOR105, SNOR37-2, SNRK2-8, SNRK2.1, SNRK2.10, SNRK2.2,
SNX1, SOS4, SOS5, SOUL-1, SP1L3, SPA2, SPC98, SPDS3, SPL14, SPL15, SPP1, SQE6, SR, SR1, SRC2, SRF3, SRG3, SRO1, SRO2, SRT1, SS3, SSE1, SSP, SSR16, STI,
STIPL1, STOMAGEN, STP14, STP2, STP4, STP6, STR18, STS, STY1, STY17, STY2, STY46, STY8, SUC1, SUC2, SUC9, SULTR1;2, SULTR3;5, SULTR4;1, SULTR4;2, SUO, SUS1, SUV2, SUVH2, SUVH6,
SUVH7, SUVH9, SUVR5, SVL2, SVR7, SWEET1, SWEET17, SWEET8, SWN, SYP112, SYP131, SYP23, TAF12, TAR1, TAS1B, TASIR-ARF, TAT7, TBL12, TBL20, TBL36, TBL4, TBL43, TBL5, TBL7, TBL8,
TBP1, TCH4, TCP17, TDT, TED4, TES, TET2, TET3, TET5, TET8, TFIIIA, TFIIS, TFL2, TGA9, TH8, THA2, THFS, THIC, THM1, THY-1, TI1, TI2, Tic22-IV, TIF3B1, TIL1,
TIM17-1, TIM9, TIP2;2, TIP5;1, TLP-3, TLP1, TLP7, TLP9, TO1, TOC1, TOC159, TOC33, TOC75-III, TOM7-2, TOP1ALPHA, TPK4, TPP2, TPPH, TPS04, TPS10, TPS12, TPS2, TPS8, TPS9, TPX1,
TPX2, TRA2, TRB2, TRFL5, TRFL7, TRM19, TRM3, TRM8, TRM82, TRM9, TRN2, TRXF2, TRZ4, TSA1, TSC10A, TSD2, TT5, TTG1, TTL, TTL3, TUA2, TUA3, TUB8, Tudor1, TZP,
U2.2, U6-29, UAP56b, UBC28, UBC34, UBC5, UBC8, UBP1, UBP10, UBP12, UBP18, UBP1B, UBP22, UBP26, UBP27, UBQ1, UBQ10, UBQ11, UBQ13, UBQ5, UCC1, UCNL, UGD2, UGE1, UGE3,
UGT71B6, UGT71C4, UGT73B1, UGT73C2, UGT73D1, UGT74D1, UGT74F2, UGT78D2, UGT85A1, ULP1A, UMAMIT10, UMAMIT11, UMAMIT13, UMAMIT19, UMAMIT2, UMAMIT33, UMAMIT34, UMAMIT38, UMAMIT42, UMAMIT46, UMAMIT6, UMAMIT7, UNE11, UNE18, UPB1,
UPF3, UPL2, UPL5, UPS1, UPS2, USPL1, UTR1, UVH3, UVR8, VAB3, VAMP713, VAMP725, VAMP727, VATG3, VEL1, VIM1, VIP5, VLN1, VLN2, VPS2.2, VPS24.1, VPS25, VPS9A, VSR1, WAKL5,
WAKL6, WAKL7, WCRKC1, WIH1, WIH2, WIN1, WIN2, WNK7, WNK9, WOX12, WOX7, WRKY18, WRKY20, WRKY28, WRKY30, WRKY31, WRKY32, WRKY39, WRKY42, WRKY46, WRKY48, WRKY49, WRKY50, WRKY6, WRKY61,
WRKY62, WRKY70, WRKY75, WTF1, XCP2, XEG113, XERO1, XI-I, XID, XIF, XK-2, XRN2, XRN4, XSP1, XTH11, XTH2, XTH28, XTH29, XTH3, XTH31, XTH4, XTH5, XTH7, XTR6, XXT4,
XYL1, YAB2, YAB3, YLS8, YSL5, YUC10, YUC2, YUC5, YUC6, YY1, ZAT7, ZCF125, ZCW7, ZF2, ZFN1, ZFN2, ZFP1, ZIF1, ZIGA4, ZIP1, ZIP8, ZW18, ZW2, ZWI

Regulon: AT1G49010 binding targets
Family: MYBrelated
Product: Duplicated homeodomain-like superfamily protein
GEO sample: GSM1925505
